# hsa-miR-3123

Organism: Homo sapiens
Source: Harmonizome dataset TargetScan Predicted Conserved microRNA Targets
Set type: microRNA
Association: target gene-microRNA associations predicted using conserved miRNA seed sequences
Measurement: association by computational motif search

Genes (331):
MROH9, GPC4, ABCC9, SLFN12, DIRAS2, CA2, TACC2, EPB41L2, NUDT11, GAS6, PRRC2C, SMARCA1, XKR6, KLHL29, MMP9, SHISA6, PATZ1, TMEM123, TJP1, TRIM33, SOX9, NIPBL, PTPN21, CSRNP2, EOMES,
EAF1, MARCHF4, SETD7, IFRD1, JCHAIN, YAF2, SH3GLB1, SLC4A4, SRSF3, AFAP1, PPM1E, STK39, CTDSPL2, VCPIP1, CLDN18, PAGR1, CDR2L, RFLNB, SGCD, VXN, NALF1, ANKH, PIP5KL1, BAG4, SEMA3F,
CFAP97, SLC25A12, KAT6A, EN1, C2CD2L, CALM1, BCL11B, MOB1B, CWC25, NPAS3, TXNDC9, LMX1B, STMN2, BEND4, PTPN12, NDP, E2F6, HSPA13, RPS23, VPS41, MOB2, DENND1B, PPP3R1, RAB35, EIF4E3,
RAP1GDS1, GNG12, CDK14, BACH2, NDFIP1, ARL15, PLPPR5, SLC7A11, NPAS4, DDX23, VASH2, ADCY5, APMAP, GABRG1, MARCHF1, IPPK, PDPK1, ABL2, SLC39A6, RFX7, SLC24A2, THPO, SIX3, SGO1, FGF5,
SMOC1, PAPOLG, EXOSC1, CTDSP2, SBK1, HOXC8, PTBP2, ZNF609, DOP1B, PCDH1, CAMK1G, PNISR, POU3F1, PCBP1, TM9SF4, ASF1A, TMEM260, IGF2R, MNT, SET, KCNH1, ONECUT2, NEGR1, CERS6, ACSL6,
PDIA3, CLIP3, EMP1, PABIR2, PPP1R3F, MIMS1, PDK4, SNX18, TXLNB, RNF180, ARNT2, TRIO, SPCS3, COPS2, IFNK, LSM12, SCAI, ZMAT3, GDNF, VPS54, ZBTB43, ATP5MC1, PARP8, OLFM3, SLC18A2,
PBX1, RPS6KA6, SAMD12, KMT2A, STAG2, SLC71A1, PPP3CA, CCND2, GPR173, CLK4, SPIB, CFAP91, DDX5, GAL3ST4, RIC8B, BHLHE40, PPP4R4, BAHCC1, NDRG3, CASQ1, ZC3H4, RREB1, NRIP2, TBC1D10B, DLGAP2,
DBN1, ZFHX4, PGF, CFTR, NRN1, HTRA3, DACT3, GNL1, FMR1, ANO1, VGLL4, DCAF8, KHDRBS2, EBF3, SLC20A1, CNP, ELMOD1, MGAT4A, TPP1, GALNT10, GIGYF1, ST8SIA1, C11orf58, LPCAT1, ETV1,
SPATA6, UBN2, SYNGR1, PAK6, LYPD6, DLG3, ENOX2, SIKE1, STX6, PSMD5, CAMK2D, BTRC, GRM5, S1PR3, TMBIM6, FAM222B, FUT8, CNTFR, MOB3B, FLT3, BCLAF1, FOXO3, E2F3, PTCHD1, FRS2,
SPARC, SCD, SLC25A36, NPHP3, SLC35F1, FEM1C, BCL7A, ZC3H6, MCFD2, SENP1, KALRN, TMEM151B, FBXO45, DDHD1, CCNI2, GOSR1, FREM1, JPH4, SALL2, POLR2F, FOXP2, CSRNP3, REPS2, GRAMD2A, RBM17,
C11orf87, MAP3K2, BCAT1, GJC1, ANKRD28, CBX5, ZCCHC24, SIGMAR1, YWHAZ, CNTNAP2, CLDN1, CEP85L, CLCN4, APBB2, PHLPP2, C18orf54, XRRA1, NFAT5, RUNX1T1, MYO6, FZD1, GCC1, SERTAD2, NCOA7, CDON,
TFAP2B, ELFN1, CELF3, EGFLAM, MEF2D, ZNF655, GSK3B, BMPR2, CLASP2, STXBP5L, CDH6, USP46, SP6, LUC7L3, OTUD6B, AAK1, SLC7A14, QKI, ARFGEF2, SPTY2D1, TLK2, ZIC1, TMCC3, HIF1AN, GPC6,
CBFA2T2, ADARB2, PDCD6IP, FBXL18, RRP15, AQP4, PAG1, USF3, DBT, DNM3, XYLT1, CREBZF, PURB, LMTK2, TIA1, SOCS7, ADCY1, ETNK1, UNC5C, PALM2AKAP2, MAVS, TGOLN2, SPRY3, ERI1, ZXDC,
GRM6, TTC33, CPM, TNFSF15, RAB15, ATP11A

Link: http://www.targetscan.org/cgi-bin/targetscan/vert_70/targetscan.cgi?mirg=hsa-miR-3123
